Organism: Schizosaccharomyces pombe
Source: PomBase single-locus phenotype annotations (part 1 of 2)

Genes whose perturbation gives this phenotype (529):
- emc1: emc1delta (deletion, cell growth assay) PMID:37787768
- lys3: lys3delta (deletion, cell growth assay) PMID:37787768
- rbk1: rbk1delta (deletion, cell growth assay) PMID:37787768
- rps1002: rps1002delta (deletion, cell growth assay) PMID:37787768
- gcs1: gcs1delta (deletion, cell growth assay) PMID:37787768
- rpl1902: rpl1902delta (deletion, cell growth assay) PMID:37787768
- spn5: spn5delta (deletion, cell growth assay) PMID:37787768
- SPOM_SPAC222.17: SPAC222.17delta (deletion, cell growth assay) PMID:37787768
- rpl1801: rpl1801delta (deletion, cell growth assay) PMID:37787768
- rpl2702: rpl2702delta (deletion, cell growth assay) PMID:37787768
- dad1: dad1delta (deletion, cell growth assay) PMID:37787768
- ppk26: pan302delta (deletion, cell growth assay) PMID:37787768
- gem1: gem1delta (deletion, cell growth assay) PMID:37787768
- ubp16: ubp16delta (deletion, cell growth assay) PMID:37787768
- isu1: isu1delta (deletion, cell growth assay) PMID:37787768
- SPOM_SPBC409.08: SPBC409.08delta (deletion, cell growth assay) PMID:37787768
- reb1: reb1delta (deletion, cell growth assay) PMID:37787768
- SPOM_SPBP4H10.16C: SPBP4H10.16cdelta (deletion, cell growth assay) PMID:37787768
- ncs1: ncs1delta (deletion, cell growth assay) PMID:37787768
- chz1: chz1delta (deletion, cell growth assay) PMID:37787768
- bst1: bst1delta (deletion, cell growth assay) PMID:37787768
- nfs1: nfs1delta (deletion, cell growth assay) PMID:37787768
- fex2: fex2delta (deletion, cell growth assay) PMID:37787768
- sec74: sec74delta (deletion, cell growth assay) PMID:37787768
- rbd4: rbd4delta (deletion, cell growth assay) PMID:37787768
- pom34: pom34delta (deletion, cell growth assay) PMID:37787768
- klp8: klp8delta (deletion, cell growth assay) PMID:37787768
- apl5: apl5delta (deletion, cell growth assay) PMID:37787768
- rho5: rho5delta (deletion, cell growth assay) PMID:37787768
- SPOM_SPAC25B8.11: SPAC25B8.11delta (deletion, cell growth assay) PMID:37787768
- mok14: mok14delta (deletion, cell growth assay) PMID:37787768
- adn2: adn2delta (deletion, cell growth assay) PMID:37787768
- knk1: knk1delta (deletion, cell growth assay) PMID:37787768
- cdr1: cdr1delta (deletion, cell growth assay) PMID:37787768
- rpt6: rpt6delta (deletion, cell growth assay) PMID:37787768
- mak1: mak1delta (deletion, cell growth assay) PMID:37787768
- car2: car2delta (deletion, cell growth assay) PMID:37787768
- SPOM_SPCC1672.11C: SPCC1672.11cdelta (deletion, cell growth assay) PMID:37787768
- vps17: vps17delta (deletion, cell growth assay) PMID:37787768
- hul5: hul5delta (deletion, cell growth assay) PMID:37787768
- rei1: rei1delta (deletion, cell growth assay) PMID:37787768
- ngg1: ngg1delta (deletion, cell growth assay) PMID:37787768
- ada1: ada1delta (deletion, cell growth assay) PMID:37787768
- spc34: spc34delta (deletion, cell growth assay) PMID:37787768
- bud20: bud20delta (deletion, cell growth assay) PMID:37787768
- SPOM_SPBC15C4.04C: SPBC15C4.04cdelta (deletion, cell growth assay) PMID:37787768
- acb1: acb1delta (deletion, cell growth assay) PMID:37787768
- nrm1: nrm1delta (deletion, cell growth assay) PMID:37787768
- cyc2: cyc2delta (deletion, cell growth assay) PMID:37787768
- SPOM_SPAC56E4.03: SPAC56E4.03delta (deletion, cell growth assay) PMID:37787768
- mac1: mac1delta (deletion, cell growth assay) PMID:37787768
- eaf7: eaf7delta (deletion, cell growth assay) PMID:37787768
- gto2: gto2delta (deletion, cell growth assay) PMID:37787768
- rum1: rum1delta (deletion, cell growth assay) PMID:37787768
- rps2601: rps2601delta (deletion, cell growth assay) PMID:37787768
- pyp2: pyp2delta (deletion, cell growth assay) PMID:37787768
- pfd2 (prefoldin subunit 2): pfd2delta (deletion, cell growth assay) PMID:37787768
- amk2: amk2delta (deletion, cell growth assay) PMID:37787768
- cyp4: cyp4delta (deletion, cell growth assay) PMID:37787768
- ect1: ect1delta (deletion, cell growth assay) PMID:37787768
- cbh1: cbh1delta (deletion, cell growth assay) PMID:37787768
- SPOM_SPBC16C6.01C: SPBC16C6.01cdelta (deletion, cell growth assay) PMID:37787768
- rpl3702 (60S ribosomal protein eL37): rpl3702delta (deletion, cell growth assay) PMID:37787768
- sim3: sim3delta (deletion, cell growth assay) PMID:37787768
- duc2: duc2delta (deletion, cell growth assay) PMID:37787768
- ppr2: ppr2delta (deletion, cell growth assay) PMID:37787768
- SPOM_SPBC30D10.05C: nre1delta (deletion, cell growth assay) PMID:37787768
- aly2: aly2delta (deletion, cell growth assay) PMID:37787768
- ely5: ely5delta (deletion, cell growth assay) PMID:37787768
- oaa1: oaa1delta (deletion, cell growth assay) PMID:37787768
- sft1: sft1delta (deletion, cell growth assay) PMID:37787768
- SPOM_SPAC6B12.14C: SPAC6B12.14cdelta (deletion, cell growth assay) PMID:37787768
- ilv5: ilv5delta (deletion, cell growth assay) PMID:37787768
- aru1: aru1delta (deletion, cell growth assay) PMID:37787768
- ssu72: ssu72delta (deletion, cell growth assay) PMID:37787768
- acl2: acl2delta (deletion, cell growth assay) PMID:37787768
- aim21: aim21delta (deletion, cell growth assay) PMID:37787768
- ucp6: ucp6delta (deletion, cell growth assay) PMID:37787768
- mlh1: mlh1delta (deletion, cell growth assay) PMID:37787768
- cbm1: cbm1delta (deletion, cell growth assay) PMID:37787768
- ain1: ain1delta (deletion, cell growth assay) PMID:37787768
- mug165: mug165delta (deletion, cell growth assay) PMID:37787768
- pre6: pre6delta (deletion, cell growth assay) PMID:37787768
- pfl4: pfl4delta (deletion, cell growth assay) PMID:37787768
- pub1: pub1delta (deletion, cell growth assay) PMID:37787768
- SPOM_SPCC794.06: SPCC794.06delta (deletion, cell growth assay) PMID:37787768
- SPOM_SPAC29A4.02C: SPAC29A4.02cdelta (deletion, cell growth assay) PMID:37787768
- hrd302: hrd302delta (deletion, cell growth assay) PMID:37787768
- png1: png1delta (deletion, cell growth assay) PMID:37787768
- rps001: rps001delta (deletion, cell growth assay) PMID:37787768
- dph5: dph5delta (deletion, cell growth assay) PMID:37787768
- mep33: mep33delta (deletion, cell growth assay) PMID:37787768
- SPOM_SPBC28E12.02 (BICC1 family RNA-binding protein): SPBC28E12.02delta (deletion, cell growth assay) PMID:37787768
- SPOM_SPBC31F10.17C: SPBC31F10.17cdelta (deletion, cell growth assay) PMID:37787768
- pfl8: pfl8delta (deletion, cell growth assay) PMID:37787768
- ngl1: ngl1delta (deletion, cell growth assay) PMID:37787768
- rpn10: rpn10delta (deletion, cell growth assay) PMID:37787768
- rtr1: rtr1delta (deletion, cell growth assay) PMID:37787768
- ess1: ess1delta (deletion, cell growth assay) PMID:37787768
- pom1: pom1delta (deletion, cell growth assay) PMID:37787768
- ilv1: ilv1delta (deletion, cell growth assay) PMID:37787768
- ptr2: ptr2delta (deletion, cell growth assay) PMID:37787768
- SPOM_SPAC19B12.07C: SPAC19B12.07cdelta (deletion, cell growth assay) PMID:37787768
- SPOM_SPCC1322.09: SPCC1322.09delta (deletion, cell growth assay) PMID:37787768
- csx1 (RNA-binding protein Csx1): csx1delta (deletion, cell growth assay) PMID:37787768
- ssp2: ssp2delta (deletion, cell growth assay) PMID:37787768
- mhf2: mhf2delta (deletion, cell growth assay) PMID:37787768
- mal3: mal3delta (deletion, cell growth assay) PMID:37787768
- SPOM_SPCC297.05: SPCC297.05delta (deletion, cell growth assay) PMID:37787768
- SPOM_SPBC18E5.14C: SPBC18E5.14cdelta (deletion, cell growth assay) PMID:37787768
- mzm1: mzm1delta (deletion, cell growth assay) PMID:37787768
- pdp2: pdp2delta (deletion, cell growth assay) PMID:37787768
- rpl1603: rpl1603delta (deletion, cell growth assay) PMID:37787768
- cbs2: cbs2delta (deletion, cell growth assay) PMID:37787768
- ubr11: ubr11delta (deletion, cell growth assay) PMID:37787768
- sec73: sec73delta (deletion, cell growth assay) PMID:37787768
- sir2: sir2delta (deletion, cell growth assay) PMID:37787768
- rpl4302: rpl4302delta (deletion, cell growth assay) PMID:37787768
- sla1: sla1delta (deletion, cell growth assay) PMID:37787768
- rqt2: rqt2delta (deletion, cell growth assay) PMID:37787768
- rnf13: rnf13delta (deletion, cell growth assay) PMID:37787768
- gyp7: gyp7delta (deletion, cell growth assay) PMID:37787768
- erm1: erm1delta (deletion, cell growth assay) PMID:37787768
- ldb1 (LIM domain binding protein): ldb1delta (deletion, cell growth assay) PMID:37787768
- cdb4: cdb4delta (deletion, cell growth assay) PMID:37787768
- ppk9: ppk9delta (deletion, cell growth assay) PMID:37787768
- mef2: gfm2delta (deletion, cell growth assay) PMID:37787768
- rec25: rec25delta (deletion, cell growth assay) PMID:37787768
- rpl26: rpl26delta (deletion, cell growth assay) PMID:37787768
- rpl1502: rpl1502delta (deletion, cell growth assay) PMID:37787768
- slc1: slc1delta (deletion, cell growth assay) PMID:37787768
- spf31: spf31delta (deletion, cell growth assay) PMID:37787768
- osm1: osm1delta (deletion, cell growth assay) PMID:37787768
- SPOM_SPCC1235.18: SPCC1235.18delta (deletion, cell growth assay) PMID:37787768
- atd1: atd1delta (deletion, cell growth assay) PMID:37787768
- pyp1: pyp1delta (deletion, cell growth assay) PMID:37787768
- coq6: coq6delta (deletion, cell growth assay) PMID:37787768
- gyp51: gyp51delta (deletion, cell growth assay) PMID:37787768
- pzh1: pzh1delta (deletion, cell growth assay) PMID:37787768
- csr101: csr101delta (deletion, cell growth assay) PMID:37787768
- dcw1: dcw1delta (deletion, cell growth assay) PMID:37787768
- urg1: urg1delta (deletion, cell growth assay) PMID:37787768
- acp2: acp2delta (deletion, cell growth assay) PMID:37787768
- frp1: frp1delta (deletion, cell growth assay) PMID:37787768
- tps2: tps2delta (deletion, cell growth assay) PMID:37787768
- arp9: arp9delta (deletion, cell growth assay) PMID:37787768
- SPOM_SPAC683.03: SPAC683.03delta (deletion, cell growth assay) PMID:37787768
- mug35: mug35delta (deletion, cell growth assay) PMID:37787768
- atp7: atp7delta (deletion, cell growth assay) PMID:37787768
- cue2: cue2delta (deletion, cell growth assay) PMID:37787768
- rps2202: rps2202delta (deletion, cell growth assay) PMID:37787768
- rrf1 (translation termination factor Rrf1): rrf1delta (deletion, cell growth assay) PMID:37787768
- SPOM_SPAC4A8.02C: SPAC4A8.02cdelta (deletion, cell growth assay) PMID:37787768
- gpc1: gpc1delta (deletion, cell growth assay) PMID:37787768
- arp10: arp10delta (deletion, cell growth assay) PMID:37787768
- pfd5: pfd5delta (deletion, cell growth assay) PMID:37787768
- SPOM_SPCC24B10.02C: SPCC24B10.02cdelta (deletion, cell growth assay) PMID:37787768
- ptc4: ptc4delta (deletion, cell growth assay) PMID:37787768
- rpl302: rpl302delta (deletion, cell growth assay) PMID:37787768
- snd1: snd1delta (deletion, cell growth assay) PMID:37787768
- SPOM_SPAC7D4.12C: SPAC7D4.12cdelta (deletion, cell growth assay) PMID:37787768
- png3: png3delta (deletion, cell growth assay) PMID:37787768
- rps403: rps403delta (deletion, cell growth assay) PMID:37787768
- gbs1: gbs1delta (deletion, cell growth assay) PMID:37787768
- pwi1: pwi1delta (deletion, cell growth assay) PMID:37787768
- mde5: mde5delta (deletion, cell growth assay) PMID:37787768
- not2: not2delta (deletion, cell growth assay) PMID:37787768
- SPOM_SPCC126.12: SPCC126.12delta (deletion, cell growth assay) PMID:37787768
- fhl1 (DNA-binding forkhead transcription factor for ribosomal proteins Fhl1): fhl1delta (deletion, cell growth assay) PMID:37787768
- SPOM_SPBC19G7.18C: mrx17delta (deletion, cell growth assay) PMID:37787768
- cbp3: cbp3delta (deletion, cell growth assay) PMID:37787768
- snf5: snf5delta (deletion, cell growth assay) PMID:37787768
- pfd3: pfd3delta (deletion, cell growth assay) PMID:37787768
- pet127: pet127delta (deletion, cell growth assay) PMID:37787768
- SPOM_SPAC2H10.01: SPAC2H10.01delta (deletion, cell growth assay) PMID:37787768
- wdr21: wdr21delta (deletion, cell growth assay) PMID:37787768
- yip11: yip11delta (deletion, cell growth assay) PMID:37787768
- SPOM_SPCC553.12C: SPCC553.12cdelta (deletion, cell growth assay) PMID:37787768
- psi1 (DNAJ domain-containing protein Psi1): psi1delta (deletion, cell growth assay) PMID:37787768
- rbd1: rbd1delta (deletion, cell growth assay) PMID:37787768
- dgc1: dgc1delta (deletion, cell growth assay) PMID:37787768
- rps502: rps502delta (deletion, cell growth assay) PMID:37787768
- SPOM_SPAC11D3.17: SPAC11D3.17delta (deletion, cell growth assay) PMID:37787768
- pof5: pof5delta (deletion, cell growth assay) PMID:37787768
- clp1: clp1delta (deletion, cell growth assay) PMID:37787768
- dpb4: dpb4delta (deletion, cell growth assay) PMID:37787768
- mxr1: mxr1delta (deletion, cell growth assay) PMID:37787768
- pdc2: pdc2delta (deletion, cell growth assay) PMID:37787768
- not11: not11delta (deletion, cell growth assay) PMID:37787768
- SPOM_SPBC16A3.17C: SPBC16A3.17cdelta (deletion, cell growth assay) PMID:37787768
- rpl1602: rpl1602delta (deletion, cell growth assay) PMID:37787768
- SPOM_SPAP27G11.12 (uncharacterized protein): hid3delta (deletion, cell growth assay) PMID:37787768
- pof3: pof3delta (deletion, cell growth assay) PMID:37787768
- dus3: dus3delta (deletion, cell growth assay) PMID:37787768
- caf1: caf1delta (deletion, cell growth assay) PMID:37787768
- glm1: glm1delta (deletion, cell growth assay) PMID:37787768
- tpr1: tpr1delta (deletion, cell growth assay) PMID:37787768
- SPOM_SPBC776.06C: SPBC776.06cdelta (deletion, cell growth assay) PMID:37787768
- npr2: npr2delta (deletion, cell growth assay) PMID:37787768
- mub1: mub1delta (deletion, cell growth assay) PMID:37787768
- rmn1: rmn1delta (deletion, cell growth assay) PMID:37787768
- frp2 (ferric-chelate reductase Frp2): frp2delta (deletion, cell growth assay) PMID:37787768
- asl1: asl1delta (deletion, cell growth assay) PMID:37787768
- get3 (GET complex ATPase subunit Get3): get3delta (deletion, cell growth assay) PMID:37787768
- slx9: slx9delta (deletion, cell growth assay) PMID:37787768
- gms1: gms1delta (deletion, cell growth assay) PMID:37787768
- rps401: rps401delta (deletion, cell growth assay) PMID:37787768
- tcd1: tcd1delta (deletion, cell growth assay) PMID:37787768
- mdm31: mdm31delta (deletion, cell growth assay) PMID:37787768
- rex3: rex3delta (deletion, cell growth assay) PMID:37787768
- pan3: pan3delta (deletion, cell growth assay) PMID:37787768
- rpl35A02: rpl35A02delta (deletion, cell growth assay) PMID:37787768
- SPOM_SPCC825.01: SPCC825.01delta (deletion, cell growth assay) PMID:37787768
- SPOM_SPAC1002.07C: sat1delta (deletion, cell growth assay) PMID:37787768
- get4: get4delta (deletion, cell growth assay) PMID:37787768
- ppn1: ppn1delta (deletion, cell growth assay) PMID:37787768
- spt2: spt2delta (deletion, cell growth assay) PMID:37787768
- med20 (mediator complex subunit Med20): med20delta (deletion, cell growth assay) PMID:37787768
- ubp3: ubp3delta (deletion, cell growth assay) PMID:37787768
- cox19: cox19delta (deletion, cell growth assay) PMID:37787768
- alg12: alg12delta (deletion, cell growth assay) PMID:37787768
- cox12: cox12delta (deletion, cell growth assay) PMID:37787768
- rpl901: rpl901delta (deletion, cell growth assay) PMID:37787768
- lam2: lam2delta (deletion, cell growth assay) PMID:37787768
- SPOM_SPAC23G3.05C: rax1delta (deletion, cell growth assay) PMID:37787768
- naa30: naa30delta (deletion, cell growth assay) PMID:37787768
- nep1 (NEDD8 protease Nep1): nep1delta (deletion, cell growth assay) PMID:37787768
- rps2801: rps2801delta (deletion, cell growth assay) PMID:37787768
- dsk1: dsk1delta (deletion, cell growth assay) PMID:37787768
- rad55: rad55delta (deletion, cell growth assay) PMID:37787768
- cwf14: cwf14delta (deletion, cell growth assay) PMID:37787768
- SPOM_SPBC1539.02: SPBC1539.02delta (deletion, cell growth assay) PMID:37787768
- sil1: sil1delta (deletion, cell growth assay) PMID:37787768
- rps402: rps402delta (deletion, cell growth assay) PMID:37787768
- mim1: mim1delta (deletion, cell growth assay) PMID:37787768
- ssn6 (transcriptional corepressor Ssn6): ssn6delta (deletion, cell growth assay) PMID:37787768
- pex14: pex14delta (deletion, cell growth assay) PMID:37787768
- tps1: tps1delta (deletion, cell growth assay) PMID:37787768
- coa1: coa1delta (deletion, cell growth assay) PMID:37787768
- tra1: tra1delta (deletion, cell growth assay) PMID:37787768
- mnr2: mnr2delta (deletion, cell growth assay) PMID:37787768
- SPOM_SPBC9B6.11C: SPBC9B6.11cdelta (deletion, cell growth assay) PMID:37787768
- bub1: bub1delta (deletion, cell growth assay) PMID:37787768
- SPOM_SPAC4F10.16C (P-type ATPase): SPAC4F10.16cdelta (deletion, cell growth assay) PMID:37787768
- tif51 (translation elongation factor eIF5A): tif51delta (deletion, cell growth assay) PMID:37787768
- atp2: atp2delta (deletion, cell growth assay) PMID:37787768
- rps602 (40S ribosomal protein eS6): rps602delta (deletion, cell growth assay) PMID:37787768
- isp7: isp7delta (deletion, cell growth assay) PMID:37787768
- pin1: pin1delta (deletion, cell growth assay) PMID:37787768
- arg11: arg11delta (deletion, cell growth assay) PMID:37787768
- mug178: mug178delta (deletion, cell growth assay) PMID:37787768
- SPOM_SPBC106.03 (steroid dehydrogenase): SPBC106.03delta (deletion, cell growth assay) PMID:37787768
- hal4: hal4delta (deletion, cell growth assay) PMID:37787768
- sin1: sin1delta (deletion, cell growth assay) PMID:37787768
- grn1: grn1delta (deletion, cell growth assay) PMID:37787768
- moa1: moa1delta (deletion, cell growth assay) PMID:37787768
- new20: new20delta (deletion, cell growth assay) PMID:37787768
- cox5: cox5delta (deletion, cell growth assay) PMID:37787768
- rbd2: rbd2delta (deletion, cell growth assay) PMID:37787768
- naa38: naa38delta (deletion, cell growth assay) PMID:37787768
- clr3: clr3delta (deletion, cell growth assay) PMID:37787768
- nhp6: nhp6delta (deletion, cell growth assay) PMID:37787768
- cox9: cox9delta (deletion, cell growth assay) PMID:37787768
- pho8: pho8delta (deletion, cell growth assay) PMID:37787768
- rmt3: rmt3delta (deletion, cell growth assay) PMID:37787768
- cox18: cox18delta (deletion, cell growth assay) PMID:37787768
- rpl1701: rpl1701delta (deletion, cell growth assay) PMID:37787768
- vrp1: vrp1delta (deletion, cell growth assay) PMID:37787768
- rpl15: rpl15delta (deletion, cell growth assay) PMID:37787768
- nse6: nse6delta (deletion, cell growth assay) PMID:37787768

Phenotype: resistance to lithium chloride and methyl methanesulfonate
An increased chemical resistance phenotype observed in the vegetative growth phase of the life cycle in which cells grow in the presence of higher concentrations of lithium chloride and methyl methanesulfonate than normal.
Identifier: FYPO:0009083
Synonyms: resistance to lithium chloride and methyl methanesulfonate during vegetative growth; resistance to lithium chloride and methyl methanesulfonate in combination; resistance to lithium chloride and MMS; resistance to lithium chloride and MMS during vegetative growth; resistance to lithium chloride and MMS in combination; resistant to lithium chloride and methyl methanesulfonate
Parent terms: is a increased resistance to chemical during vegetative growth
